abnormal spine curvature
Mus musculus, Mouse Genome Informatics, Mammalian Phenotype annotations of single-gene genotypes

deviation from the typical S-shape of the spine

Identifier: MP:0004174
Parent terms: is a abnormal vertebral column morphology
Child terms with annotated genes: kyphosis (234); scoliosis (71); lordosis (56)

Genes whose perturbation gives this phenotype (93):
- Loxl3 (lysyl oxidase-like 3): Loxl3<tm1.1Jgao>/Loxl3<tm1.1Jgao> PMID:26307084
- Klhl1 (kelch-like 1): Klhl1<em1(IMPC)Ccpcz>/Klhl1<em1(IMPC)Ccpcz>
- Sik3 (SIK family kinase 3): Sik3<tm1a(EUCOMM)Hmgu>/Sik3<tm1a(EUCOMM)Hmgu>
- Mecom (MDS1 and EVI1 complex locus): Mecom<tm1Aspe>/Mecom<tm1Aspe> PMID:24316420
- Dchs1 (dachsous cadherin related 1): Dchs1<tm1.2Irv>/Dchs1<tm1.2Irv> PMID:21303848
- Tent5a (terminal nucleotidyltransferase 5A): Tent5a<em1(IMPC)Ccpcz>/Tent5a<em1(IMPC)Ccpcz>
- Prss21 (serine protease 21): Prss21<em1(IMPC)Ccpcz>/Prss21<+>
- Fnip1 (folliculin interacting protein 1): Fnip1<em1(IMPC)Ccpcz>/Fnip1<em1(IMPC)Ccpcz>
- Hspg2 (perlecan (heparan sulfate proteoglycan 2)): Hspg2<tm1Ref>/Hspg2<tm1Ref> PMID:10579729
- Trp53 (transformation related protein 53): Trp53<tm1Brd>/Trp53<tm8Xu> PMID:20818388
- Cbs (cystathionine beta-synthase): Cbs<tm1Unc>/Cbs<tm1Unc> PMID:15622513
- Slc20a2 (solute carrier family 20, member 2): Slc20a2<tm1a(EUCOMM)Wtsi>/Slc20a2<tm1a(EUCOMM)Wtsi>
- Nfix (nuclear factor I/X): Nfix<tm1Aes>/Nfix<tm1Aes> PMID:17353270
- Stac3 (SH3 and cysteine rich domain 3): Stac3<tm1a(KOMP)Wtsi>/Stac3<tm1a(KOMP)Wtsi> PMID:23818578
- Psen1 (presenilin 1): Psen1<tm1Shn>/Psen1<tm1Shn> PMID:9160754
- Xrcc5 (X-ray repair complementing 5): Xrcc5<em1(IMPC)Ccpcz>/Xrcc5<em1(IMPC)Ccpcz>
- Sfn (stratifin): Sfn<Er>/Sfn<Er> PMID:6643653
- Gli2 (GLI-Kruppel family member GLI2): Gli2<tm1Alj>/Gli2<tm1Alj> PMID:9006072
- Nr6a1 (nuclear receptor subfamily 6, group A, member 1): Nr6a1<tm1Coo>/Nr6a1<tm1Coo> PMID:11134352
- Uchl1 (ubiquitin carboxy-terminal hydrolase L1): Uchl1<tm1b(EUCOMM)Hmgu>/Uchl1<+>
- Pdgfra (platelet derived growth factor receptor, alpha polypeptide): Pdgfra<tm2Sor>/Pdgfra<tm2Sor> PMID:9226440; Pdgfra<tm1Sor>/Pdgfra<tm1Sor> PMID:9226440
- Fuom (fucose mutarotase): Fuom<tm1Ckp>/Fuom<tm1Ckp> PMID:20609214
- Tbx15 (T-box 15): Tbx15<tm1Akis>/Tbx15<tm1Akis> PMID:15652702
- Ski (ski proto-oncogene): Ski<tm1Cco>/Ski<tm1Cco> PMID:9284043
- Trex1 (three prime repair exonuclease 1): Trex1<em1(IMPC)Ccpcz>/Trex1<em1(IMPC)Ccpcz>
- Stim1 (stromal interaction molecule 1): Stim1<tm1.1Pg>/Stim1<+> PMID:31666234
- Krt72 (keratin 72): Krt72<em1(IMPC)Ccpcz>/Krt72<em1(IMPC)Ccpcz>
- Hoxb (homeobox B cluster): Hoxb<tm1Brd>/Hoxb<tm1Brd> PMID:10885747
- Idh2 (isocitrate dehydrogenase 2 (NADP+), mitochondrial): Idh2<tm1Jwpk>/Idh2<tm1Jwpk> PMID:29527922
- Wdr19 (WD repeat domain 19): Wdr19<twto>/Wdr19<twto> PMID:22228095
- Cask (calcium/calmodulin dependent serine protein kinase): Cask<Tg(Bnlf1)1Wln>/Cask<Tg(Bnlf1)1Wln> PMID:8494785
- Smn1 (survival motor neuron 1): Smn1<tm1Msd>/Smn1<tm1Rako> PMID:19497369
- Arg2 (arginase type II): Arg2<em1(IMPC)Ccpcz>/Arg2<em1(IMPC)Ccpcz>
- Prss54 (serine protease 54): Prss54<em1(IMPC)Ccpcz>/Prss54<em1(IMPC)Ccpcz>
- Adk (adenosine kinase): Adk<em1(IMPC)Ccpcz>/Adk<+>
- Zc2hc1c (zinc finger, C2HC-type containing 1C): Zc2hc1c<em1(IMPC)Ccpcz>/Zc2hc1c<em1(IMPC)Ccpcz>
- Vgll3 (vestigial like family member 3): Vgll3<em1(IMPC)H>/Vgll3<em1(IMPC)H>
- Dis3l2 (DIS3 like 3'-5' exoribonuclease 2): Dis3l2<em1Jtm>/Dis3l2<em1Jtm> PMID:29950491; Dis3l2<em3Jtm>/Dis3l2<em3Jtm> PMID:29950491
- Fgfr3 (fibroblast growth factor receptor 3): Fgfr3<tm1.1Iwa>/Fgfr3<+> PMID:11406607; Fgfr3<tm4.1Cxd>/Fgfr3<+> PMID:11406607; Fgfr3<tm4.1Cxd>/Fgfr3<+> PMID:10861287; 1 more
- Mbtd1 (mbt domain containing 1): Mbtd1<tm1Homy>/Mbtd1<tm1Homy> PMID:21252303
- Wdr37 (WD repeat domain 37): Wdr37<tm1a(KOMP)Wtsi>/Wdr37<tm1a(KOMP)Wtsi>
- Tnf (tumor necrosis factor): Tnf<Bpsm1>/Tnf<+> PMID:26195802
- dup (dumpy-Oda): dup/dup
- H2-Eb1 (histocompatibility 2, class II antigen E beta): H2-Eb1<b-tm1a(KOMP)Wtsi>/H2-Eb1<b-tm1a(KOMP)Wtsi>
- Tcf15 (transcription factor 15): Tcf15<tm1Eno>/Tcf15<tm1Eno> PMID:8955271
- Fgf14 (fibroblast growth factor 14): Fgf14<em1(IMPC)Ccpcz>/Fgf14<em1(IMPC)Ccpcz>
- Dnase1l2 (deoxyribonuclease 1-like 2): Dnase1l2<tm1.1(KOMP)Wtsi>/Dnase1l2<tm1.1(KOMP)Wtsi>
- Plod2 (procollagen lysine, 2-oxoglutarate 5-dioxygenase 2): Plod2<tm1.1Krako>/Plod2<tm1.1Krako> PMID:39088537
- Mllt3 (myeloid/lymphoid or mixed-lineage leukemia; translocated to, 3): Mllt3<tm1Thr>/Mllt3<tm1Thr> PMID:12242306
- Fam221a (family with sequence similarity 221, member A): Fam221a<em1(IMPC)Ccpcz>/Fam221a<em1(IMPC)Ccpcz>
- Fam53a (family with sequence similarity 53, member A): Fam53a<em1(IMPC)Ccpcz>/Fam53a<em1(IMPC)Ccpcz>
- Bmp6 (bone morphogenetic protein 6): Bmp6<em1(IMPC)Ccpcz>/Bmp6<em1(IMPC)Ccpcz>
- Calb1 (calbindin 1): Calb1<em1(IMPC)Ccpcz>/Calb1<em1(IMPC)Ccpcz>
- Nsun2 (NOL1/NOP2/Sun domain family member 2): Nsun2<tm1a(EUCOMM)Wtsi>/Nsun2<tm1a(EUCOMM)Wtsi> PMID:24652767
- Fstl1 (follistatin-like 1): Fstl1<tm1.2Mvdh>/Fstl1<tm1.2Mvdh> PMID:21826198
- Psip1 (PC4 and SFRS1 interacting protein 1): Psip1<Gt(betageo)1Hgs>/Psip1<Gt(betageo)1Hgs> PMID:16980622
- Ddi2 (DNA-damage inducible protein 2): Ddi2<tm1b(EUCOMM)Hmgu>/Ddi2<+>
- Tram2 (translocating chain-associating membrane protein 2): Tram2<tm1a(KOMP)Wtsi>/Tram2<tm1a(KOMP)Wtsi>
- Smarcad1 (SNF2 related chromatin remodeling ATPase with DExD box 1): Smarcad1<tm1Gos>/Smarcad1<tm1Gos> PMID:10415348
- Gnptab (N-acetylglucosamine-1-phosphate transferase, alpha and beta subunits): Gnptab<nym>/Gnptab<nym> PMID:25107912
- Selenok (selenoprotein K): Selenok<tm1b(EUCOMM)Wtsi>/Selenok<tm1b(EUCOMM)Wtsi>
- Ropn1l (ropporin 1-like): Ropn1l<tm1b(EUCOMM)Wtsi>/Ropn1l<tm1b(EUCOMM)Wtsi>
- Bbip1 (BBSome interacting protein 1): Bbip1<em1(IMPC)Ccpcz>/Bbip1<+>
- Itgb1 (integrin beta 1 (fibronectin receptor beta)): Itgb1<tm2Son>/Itgb1<tm2Son> PMID:12620989
- Pkd1 (polycystin 1, transient receptor potential channel interacting): Pkd1<tm1Rsa>/Pkd1<tm1Rsa> PMID:11593033
- sb (stub): sb/sb
- Cacna1s (calcium channel, voltage-dependent, L type, alpha 1S subunit): Cacna1s<mdg>/Cacna1s<mdg> PMID:14300096
- Mymx (myomixer, myoblast fusion factor): Mymx<em1Shcs>/Mymx<em1Shcs> PMID:28569755
- Tpte (transmembrane phosphatase with tensin homology): Tpte<em1(IMPC)Kmpc>/Tpte<em1(IMPC)Kmpc>
- Rnf168 (ring finger protein 168): Rnf168<tm2b(EUCOMM)Hmgu>/Rnf168<tm2b(EUCOMM)Hmgu>
- Enpp1 (ectonucleotide pyrophosphatase/phosphodiesterase 1): Enpp1<em1(IMPC)Ccpcz>/Enpp1<em1(IMPC)Ccpcz>
- Cacnb1 (calcium channel, voltage-dependent, beta 1 subunit): Cacnb1<tm1Rgg>/Cacnb1<tm1Rgg> PMID:8943043
- Tnfsf14 (tumor necrosis factor (ligand) superfamily, member 14): Tnfsf14<tm1Kpf>/Tnfsf14<tm1Kpf> PMID:29178458
- Pabpc4 (poly(A) binding protein, cytoplasmic 4): Pabpc4<tm1a(KOMP)Wtsi>/Pabpc4<tm1a(KOMP)Wtsi>
- Lmnb1 (lamin B1): Lmnb1<Gt(XA130)Byg>/Lmnb1<Gt(XA130)Byg> PMID:15232008
- Ryr1 (ryanodine receptor 1, skeletal muscle): Ryr1<tm1Tno>/Ryr1<tm1Tno> PMID:7515481
- Mir129-2 (microRNA 129-2): Mir129-2<em1(IMPC)Kmpc>/Mir129-2<em1(IMPC)Kmpc>
- Slx4 (SLX4 structure-specific endonuclease subunit): Slx4<tm1a(EUCOMM)Wtsi>/Slx4<tm1a(EUCOMM)Wtsi> PMID:21240276
- Ak7 (adenylate kinase 7): Ak7<em1(IMPC)Ccpcz>/Ak7<+>
- Rnf148 (ring finger protein 148): Rnf148<em1(IMPC)Ccpcz>/Rnf148<em1(IMPC)Ccpcz>
- Gli3 (GLI-Kruppel family member GLI3): Gli3<tm1Urt>/Gli3<tm1Urt> PMID:11978771; Gli3<Xt>/Gli3<Xt> PMID:6049666
- Lrp4 (low density lipoprotein receptor-related protein 4): Lrp4<mdig-3J>/Lrp4<mdig-3J>
- Sms (spermine synthase): Sms<tm1a(EUCOMM)Wtsi>/Y PMID:24652767
- Dym (dymeclin): Dym<Gt(GTR1.3)1Rul>/Dym<Gt(GTR1.3)1Rul> PMID:18852472
- Barx2 (BarH-like homeobox 2): Barx2<tm1Rsd>/Barx2<tm1Rsd> PMID:22076929
- Nell1 (NEL-like 1): Nell1<l7R6-6R>/Nell1<l7R6-6R> PMID:16537572
- Tuba1a (tubulin, alpha 1A): Tuba1a<em1Rstot>/Tuba1a<em1Rstot> PMID:31386652; Tuba1a<em2Rstot>/Tuba1a<em2Rstot> PMID:31386652; Tuba1a<quas>/Tuba1a<quas> PMID:31386652; 1 more
- Kat14 (lysine acetyltransferase 14): Kat14<tm1a(KOMP)Wtsi>/Kat14<tm1a(KOMP)Wtsi> PMID:24652767
- Top2b (topoisomerase (DNA) II beta): Top2b<tm2.1Jcw>/Top2b<tm2.1Jcw> PMID:12773624
- Ccnd2 (cyclin D2): Ccnd2<tm1b(KOMP)Mbp>/Ccnd2<tm1b(KOMP)Mbp>
- Musk (muscle, skeletal, receptor tyrosine kinase): Musk<tm1.1Vwi>/Musk<tm2Vwi> PMID:18718936; Musk<tm1.2Ics>/Musk<tm1.2Ics> PMID:25810523
- Nisch (nischarin): Nisch<tm1b(EUCOMM)Hmgu>/Nisch<tm1b(EUCOMM)Hmgu>
- Mfng (MFNG O-fucosylpeptide 3-beta-N-acetylglucosaminyltransferase): Mfng<em1(IMPC)Ccpcz>/Mfng<em1(IMPC)Ccpcz>

Further genes annotated to more specific terms (233):
Chtop, Dnaaf5, Vcpip1, P3h1, Hells, Col5a2, Zdhhc13, Pnpla7, Mmp14, Ociad1, Hydin, Samd4, Slc39a13, Ift56, Fshr, Pthlh, Pmm2, Rb1, Tnfsf11, Sprtn, Mirc33, Bub1b, Tgfbr1, Trp63, Tnfrsf11a,
Atxn1l, Pcdha9, Cirsr, Selenon, Nog, Pstpip1, Tfap2a, Clec3b, Kif1b, Dll3, Ttn, Pitx2, Pcmt1, Fbxl4, Itga7, Grm1, Col1a2, Itpk1, Zic1, Prss35, Ltbp3, Mecp2, Flnb, Tyro3, Ewsr1,
Wnt3a, Fat4, Ankrd11, Ppib, Gtf2ird1, Cnp, Inha, Sirt6, srt, Map3k4, Cisd2, Sod1, Atxn1, Acan, Mbd1, Clp1, Clcn5, Ptch1, Tgfbr2, Slc18a3, Ank, Clcn1, Terc, Ggt1, Notch3,
Irak3, Large1, Fkbp8, Rnf14, Mdga2, Hat1, Tom1l2, Cntnap1, Epg5, Hprt1, Kdm6b, Ds, Arl6ip5, Dscam, Parl, Casr, Ntmt1, Smad3, Mpzl3, Atr, Rai1, Krtap8-1, Neu1, Spg7, sno,
Agl, Ssr2, Crtap, Ireb2, Pycr2, Cdk5rap2, Col1a1, Zc3h8, Arhgap1, Plcb1, Topors, Mbnl2, Prkn, Ercc1, Elp1, Vcp, Slc6a8, Plp1, Npr3, Pla2g6, Mtf2, Mapk6, Krt27, Rbm38, Sirt7,
can, Timm23, Cdo1, Psap, Son, Thbs1, Acp2, Acta1, Ankfy1, Zfyve26, Magel2, Csgalnact1, Galc, kkt, Cdc14b, Qrfpr, Hes7, Sumf1, Stag1, Grhl3, Ins2, Vegfa, Clcn3, Sqstm1, Slc30a5,
Chd2, Pax1, Prnp, Cant1, Mthfr, Neb, Ndufs4, Ercc2, Gatm, Lbr, Dvl2, Hvf, Asah1, Atxn7, Slc26a2, Traf4, Lasp1, Nsdhl, Acbd5, Lmna, Ky, Smg9, Ccr10, Anp32b, Efemp1,
Fbxo45, Fgf18, Col12a1, Mgat2, Mtm1, Syne1, Sh3pxd2b, Myog, Gaa, Myh1, Rps9, Egr3, Hip1, Mybpc1, Idua, Tyl, Crebbp, Jsr, Phospho1, Fbn1, Slc39a14, Polg, Vrtn, Trps1, Chaserr,
Hoxc9, Tardbp, Brd2, Kl, Norad, Tusc2, Brinp3, Zic3, Zmpste24, Plaa, Rxra, Chat, Chrna1, Tgfb1, Mymk, Foxn3, Uncx, Zfp106, Lama2, Scube3, Reep1, Dhx35, Aktip, Chchd10, Lncpint,
Hapln1, Col10a1, Thbs2, nur11, Cer1, Tbx1, Runx3, Btbd7
